TTLL5 (Homo sapiens): relations recorded in curated interaction databases

TTLL5 interacts with AGBL4 (BioGRID) [PMID 36674791]; ATG16L1 (BioGRID) [PMID 37689310]; BIRC6 (BioGRID) [PMID 33961781]; CACNG5 (IntAct/BioGRID) [PMID 28514442]; CCDC14 (IntAct/BioGRID) [PMID 26496610, 34079125]; CDKN1A (IntAct/HPRD) [PMID 16169070]; CEP128 (IntAct/BioGRID) [PMID 26638075]; CEP135 (IntAct/BioGRID) [PMID 26496610, 34079125]; CEP43 (IntAct/BioGRID) [PMID 26496610]; CREB3 (BioGRID) [PMID 20546900]; CSRNP1 (BioGRID) [PMID 33961781]; DNAJA2 (BioGRID) [PMID 33961781]; DNAJC7 (BioGRID) [PMID 33957083]; FBLN5 (BioGRID) [PMID 33961781]; FKBP8 (BioGRID) [PMID 32877691]; FTL (BioGRID) [PMID 33961781]; FXR1 (IntAct/BioGRID) [PMID 21653829]; GAR1 (IntAct/BioGRID) [PMID 26496610]; HOOK2 (IntAct) [PMID 34882091]; HSPA2 (BioGRID) [PMID 33961781]; HSPA8 (BioGRID) [PMID 33961781]; HSPD1 (BioGRID) [PMID 33961781]; KRT19 (BioGRID) [PMID 34079125]; KRT8 (BioGRID) [PMID 34079125]; MED4 (IntAct/BioGRID) [PMID 25281560].
TTLL5 interacts with MIB1 (BioGRID) [PMID 31462741]; MVD (BioGRID) [PMID 35271311]; NDC80 (BioGRID) [PMID 34079125]; NIN (BioGRID) [PMID 28718761]; NINL (BioGRID) [PMID 28718761]; NRIP1 (IntAct) [PMID 35914814]; ODAD4 (IntAct/BioGRID) [PMID 28514442, 33961781]; OFD1 (IntAct/BioGRID) [PMID 26496610]; PCM1 (IntAct/BioGRID) [PMID 26638075, 34079125]; PER2 (BioGRID) [PMID 33961781]; PIPSL (BioGRID) [PMID 33961781]; PNMA2 (BioGRID) [PMID 33961781]; PSME1 (BioGRID) [PMID 33961781]; PTGES3 (BioGRID) [PMID 33961781]; PTTG1 (IntAct/BioGRID) [PMID 26496610]; RET (BioGRID) [PMID 26638075, 34079125]; THBS3 (BioGRID) [PMID 26186194]; TP53 (BioGRID) [PMID 20308539]; TP73 (BioGRID) [PMID 20308539]; TRIM37 (BioGRID) [PMID 32908313]; TRIM52 (BioGRID) [PMID 33961781]; TSGA10IP (BioGRID) [PMID 33961781]; VIRMA (BioGRID) [PMID 29507755]; VWCE (IntAct/BioGRID) [PMID 28514442, 33961781].